HP_MYOCLONIC_ABSENCE_SEIZURE
Homo sapiens, MSigDB 2026.2.Hs, Human Phenotype Ontology

Myoclonic absence seizure. Myoclonic absence seizure is a type of generalized non-motor (absence) seizure characterized by an interruption of ongoing activities, a blank stare and rhythmic three-per-second myoclonic movements, causing ratcheting abduction of the upper limbs leading to progressive arm elevation, and associated with 3 Hz generalized spike-wave discharges on the electroencephalogram. Duration is typically 10-60 s. Whilst impairment of consciousness may not be obvious the ILAE classified this seizure as a generalized non-motor seizure in 2017. [https://orcid.org/0000-0001-8486-0558, PMID:28276060, PMID:28276062, PMID:28276064, PMID:9637609]

Exact source: HP:0011150

Members (14):
CACNA1H, JRK, GABRA1, KCNMA1, DHDDS, GABRB3, MSL2, UGGT1, GABRG2, SYNGAP1, NADK2, SCN1A, GRIN2A, SETD1B
